Organism: Caenorhabditis elegans
Source: Alliance of Genome Resources curated wild-type expression

Genes expressed here (37):
- ace-2 (Carboxylic ester hydrolase): (Nematoda Life Stage, in situ reporter) PMID:26705699
- acr-2 (Acetylcholine receptor subunit beta-type acr-2): (Nematoda Life Stage, in situ reporter) PMID:33378642
- acr-5 (Acetylcholine receptor subunit alpha-type acr-5): (Nematoda Life Stage, in situ reporter) PMID:33378642
- bnc-1 (Basonuclin zinc finger protein homolog): (larva Ce, expression assay) PMID:28677525; (adult Ce, expression assay) PMID:28677525
- ceh-100 (Homeobox domain-containing protein): (L4 larva Ce, expression assay) PMID:32814896
- ceh-12 (Homeobox domain-containing protein;Homeobox protein ceh-12): (L4 larva Ce, in situ reporter) PMID:32814896; (Nematoda Life Stage, in situ reporter) PMID:17289921
- ceh-18 (Homeobox protein ceh-18;POU domain protein): (L4 larva Ce, in situ reporter) PMID:32814896
- ceh-20 (Homeobox protein ceh-20): (L4 larva Ce, expression assay) PMID:32814896
- ceh-21 (Homeobox protein ceh-21): (L4 larva Ce, in situ reporter) PMID:32814896
- ceh-30 (Homeobox protein ceh-30): (L4 larva Ce, in situ reporter) PMID:32814896
- ceh-38 (Homeobox protein ceh-38;One cut domain family member): (L4 larva Ce, in situ reporter) PMID:32814896
- ceh-39 (Homeobox protein ceh-39): (L4 larva Ce, in situ reporter) PMID:32814896
- ceh-41 (Homeobox domain-containing protein): (L4 larva Ce, in situ reporter) PMID:32814896
- ceh-44 (Homeobox protein cut-like ceh-44): (L4 larva Ce, expression assay) PMID:32814896
- ceh-48 (One cut domain family member): (L4 larva Ce, in situ reporter) PMID:32814896
- ceh-58 (Homeobox domain-containing protein): (L4 larva Ce, expression assay) PMID:32814896
- ceh-74 (Homeobox domain-containing protein): (L4 larva Ce, in situ reporter) PMID:32814896
- ceh-82 (Homeobox domain-containing protein): (L4 larva Ce, in situ reporter) PMID:32814896
- ceh-88 (Homeobox domain-containing protein): (L4 larva Ce, in situ reporter) PMID:32814896
- ceh-89 (Homeodomain-only protein): (L4 larva Ce, expression assay) PMID:32814896
- cfi-1 (AT-rich interactive domain-containing protein cfi-1): (larva Ce, in situ reporter) PMID:28677525; (adult Ce, in situ reporter) PMID:28677525
- cho-1 (High-affinity choline transporter 1): (Nematoda Life Stage, in situ reporter) PMID:26705699
- dbl-1 (Protein dbl-1): (Nematoda Life Stage, in situ reporter) PMID:9847238
- del-1 (Amiloride-sensitive sodium channel subunit alpha;Degenerin del-1): (L2 larva Ce, in situ reporter) PMID:28677525; (L3 larva Ce, in situ reporter) PMID:28677525; 2 more
- exc-7 (RRM domain-containing protein): (newly molted young adult hermaphrodite Ce, expression assay) PMID:32550450
- flp-3 (TPLGTMRF-amide): (dauer larva Ce, in situ reporter) PMID:33378642
- lin-39 (Homeobox protein lin-39): (L4 larva Ce, in situ reporter) PMID:32814896; (Nematoda Life Stage, in situ reporter) PMID:35226663; 1 more
- lin-41 (Protein lin-41): (Nematoda Life Stage, expression assay) PMID:35622497
- mab-5 (Homeobox protein mab-5): (L4 larva Ce, in situ reporter) PMID:32814896; (Nematoda Life Stage, in situ reporter) PMID:35226663
- nsy-7 (Transcription factor nsy-7): (L4 larva Ce, in situ reporter) PMID:32814896
- pag-3 (Zinc finger protein GFI1 homolog pag-3): (Nematoda Life Stage, immunohistochemistry) PMID:11923211; (Nematoda Life Stage, in situ reporter) PMID:9169852
- unc-17 (Vesicular acetylcholine transporter unc-17): (Nematoda Life Stage, in situ reporter) PMID:26705699
- unc-3 (Transcription factor unc-3): (Nematoda Life Stage, expression assay) PMID:31902393
- unc-6 (Netrin unc-6): (Nematoda Life Stage, in situ reporter) PMID:8562088
- unc-62 (Homeobox protein unc-62): (L4 larva Ce, in situ reporter) PMID:32814896
- vab-3 (Paired box protein 6 homolog): (L4 larva Ce, in situ reporter) PMID:32814896
- zfh-2 (Zinc Finger and Homeobox;Zinc finger homeobox protein 4;Zinc finger protein): (L4 larva Ce, expression assay) PMID:32814896

Structure: VB8
Ventral cord motor neuron, innervates ventral body muscles
Identifier: WBbt:0004629
Parent terms: is a ventral cord neuron; is a VB neuron
